Compound: dexetimide
Species: Homo sapiens
Database: Probes & Drugs

Targets (7):
- AMPC: biochemical pActivity 5.2
- ARRB1 (arrestin beta 1): biochemical pActivity 7.33
- CHRM1 (cholinergic receptor muscarinic 1): biochemical pActivity 6.44
- CHRM2 (cholinergic receptor muscarinic 2): biochemical pActivity 6.98
- CHRM3 (cholinergic receptor muscarinic 3): biochemical pActivity 6.44
- CHRM4 (cholinergic receptor muscarinic 4): biochemical pActivity 6.44
- CHRM5 (cholinergic receptor muscarinic 5): biochemical pActivity 6.44
